microRNA set: positive regulation of CREB transcription factor activity (GO:0032793)
Species: Mus musculus
Database: miEAA, GO Annotations indirect mature

microRNAs (63):
- mmu-miR-466h-3p
- mmu-miR-20b-5p
- mmu-miR-466i-3p
- mmu-miR-324-3p
- mmu-miR-466d-5p
- mmu-miR-17-3p
- mmu-miR-362-3p
- mmu-miR-15a-5p
- mmu-miR-342-3p
- mmu-miR-126a-3p
- mmu-miR-466f-3p
- mmu-miR-758-3p
- mmu-miR-539-3p
- mmu-miR-9-5p
- mmu-miR-499-5p
- mmu-miR-1954
- mmu-miR-200c-3p
- mmu-miR-26a-5p
- mmu-miR-129-1-3p
- mmu-miR-136-5p
- mmu-miR-129-2-3p
- mmu-miR-149-5p
- mmu-miR-3470b
- mmu-miR-24-3p
- mmu-miR-3470a
- mmu-miR-297a-5p
- mmu-miR-381-3p
- mmu-miR-1896
- mmu-miR-3473a
- mmu-miR-882
- mmu-miR-185-5p
- mmu-miR-106a-5p
- mmu-miR-19b-3p
- mmu-miR-329-3p
- mmu-miR-93-5p
- mmu-miR-3087-3p
- mmu-miR-29b-3p
- mmu-miR-687
- mmu-miR-425-5p
- mmu-miR-466k
- mmu-miR-297c-5p
- mmu-miR-17-5p
- mmu-miR-3098-3p
- mmu-miR-340-5p
- mmu-miR-7b-5p
- mmu-miR-683
- mmu-miR-20a-5p
- mmu-miR-30e-5p
- mmu-miR-466l-5p
- mmu-miR-346-5p
- mmu-miR-466i-5p
- mmu-miR-223-3p
- mmu-miR-34b-5p
- mmu-miR-377-3p
- mmu-miR-150-5p
- mmu-miR-292a-5p
- mmu-miR-297b-5p
- mmu-miR-146a-5p
- mmu-miR-290a-5p
- mmu-miR-542-3p
- mmu-miR-16-5p
- mmu-miR-181a-5p
- mmu-miR-187-3p
